Gene list: Other diseases of the teeth and supporting structures
Species: Homo sapiens
Database: Enrichr library PheWeb 2019
Set type: genes mapped to variants associated with a trait
Resource: http://pheweb.sph.umich.edu/

Genes (20):
CDH20 CSMD1 CSNK1G3 DOK6 EXTL2 GALNT17 GJA5 GPC3 HACE1 HERC5 HUNK KMT2C LRRTM4 MBNL3 MCPH1 PEX26 PPIF SPATA17 STK39 TUBA8
